Structure: immature loop of Henle
Species: Mus musculus
Database: Alliance of Genome Resources curated wild-type expression
Identifier: EMAPA:28049
Parent terms: part of renal medulla; part of stage IV immature nephron
Child terms with annotated genes: straight limb of immature loop of Henle (1); medullary renal tubule (17); immature loop of Henle ascending limb (2); immature loop of Henle descending limb (2)
Aspect: anatomical structure

Genes expressed here (105):
- 0610005C13Rik (RIKEN cDNA 0610005C13 gene): (TS23, RNA in situ)
- 4833412E19Rik (RIKEN cDNA 4833412E19 gene): (TS23, RNA in situ)
- Aadac (arylacetamide deacetylase): (TS23, RNA in situ) PMID:21491542; (TS23, RNA in situ)
- Acaa1b (acetyl-Coenzyme A acyltransferase 1B): (TS23, RNA in situ)
- Adamts5 (ADAM metallopeptidase with thrombospondin type 1 motif 5): (TS23, RNA in situ)
- Aldh1l1 (aldehyde dehydrogenase 1 family, member L1): (TS23, RNA in situ); (TS23, RNA in situ) PMID:21386911
- Alx1 (ALX homeobox 1): (TS23, RNA in situ)
- Ambp (alpha 1 microglobulin/bikunin precursor): (TS23, RNA in situ) PMID:21386911; (TS23, RNA in situ)
- Angpt2 (angiopoietin 2): (TS23, RNA in situ)
- Ano1 (anoctamin 1, calcium activated chloride channel): (TS23, RNA in situ)
- Aqp1 (aquaporin 1): (TS23, immunohistochemistry)
- Baz2a (bromodomain adjacent to zinc finger domain, 2A): (TS23, RNA in situ)
- C1qbp (complement component 1, q subcomponent binding protein): (TS23, RNA in situ)
- C2 (complement C2): (TS23, RNA in situ)
- Ca15 (carbonic anhydrase 15): (TS23, RNA in situ) PMID:33197428
- Ccnd1 (cyclin D1): (TS23, RNA in situ)
- Cd24a (CD24a antigen): (TS23, RNA in situ)
- Cdh11 (cadherin 11): (TS23, RNA in situ)
- Cdh6 (cadherin 6): (TS23, RNA in situ)
- Cgref1 (cell growth regulator with EF hand domain 1): (TS23, RNA in situ)
- Cideb (cell death-inducing DNA fragmentation factor, alpha subunit-like effector B): (TS23, RNA in situ)
- Cldn6 (claudin 6): (TS23, RNA in situ)
- Clic6 (chloride intracellular channel 6): (TS23, RNA in situ); (TS23, RNA in situ) PMID:21386911
- Col18a1 (collagen, type XVIII, alpha 1): (TS23, RNA in situ)
- Col4a5 (collagen, type IV, alpha 5): (TS23, RNA in situ)
- Col6a3 (collagen, type VI, alpha 3): (TS23, RNA in situ)
- Cpb2 (carboxypeptidase B2): (TS23, RNA in situ)
- Dzip1 (DAZ interacting protein 1): (TS23, RNA in situ)
- Edaradd (EDAR associated via death domain): (TS23, RNA in situ)
- Egr1 (early growth response 1): (TS23, RNA in situ)
- Elavl1 (ELAV like RNA binding protein 1): (TS23, RNA in situ)
- Emx2 (empty spiracles homeobox 2): (TS23, RNA in situ)
- Eral1 (Era like 12S mitochondrial rRNA chaperone 1): (TS23, RNA in situ)
- Esrra (estrogen related receptor, alpha): (TS23, RNA in situ)
- Fbp2 (fructose bisphosphatase 2): (TS23, RNA in situ); (TS23, RNA in situ) PMID:21386911
- Foxa1 (forkhead box A1): (TS23, RNA in situ)
- Gcnt1 (glucosaminyl (N-acetyl) transferase 1, core 2): (TS23, RNA in situ) PMID:21491542; (TS23, RNA in situ)
- Gk (glycerol kinase): (TS23, RNA in situ) PMID:21386911; (TS23, RNA in situ)
- Glyctk (glycerate kinase): (TS23, RNA in situ)
- Gm3134 (predicted gene 3134): (TS23, RNA in situ)
- Gpc3 (glypican 3): (TS23, RNA in situ)
- Gpd1 (glycerol-3-phosphate dehydrogenase 1 (soluble)): (TS23, RNA in situ) PMID:21386911; (TS23, RNA in situ); 1 more
- Gpr137b (G protein-coupled receptor 137B): (TS23, RNA in situ)
- Hand1 (heart and neural crest derivatives expressed 1): (TS23, RNA in situ)
- Hdc (histidine decarboxylase): (TS23, RNA in situ)
- Hnf1b (HNF1 homeobox B): (TS23, RNA in situ)
- Hnf4a (hepatic nuclear factor 4, alpha): (TS23, RNA in situ)
- Hoxa10 (homeobox A10): (TS23, RNA in situ) PMID:21491542; (TS23, RNA in situ)
- Id2 (inhibitor of DNA binding 2): (TS23, RNA in situ)
- Id3 (inhibitor of DNA binding 3): (TS23, RNA in situ)
- Irx1 (Iroquois homeobox 1): (TS23, RNA in situ)
- Jag1 (jagged 1): (TS23, RNA in situ) PMID:18618131; (TS23, RNA in situ)
- Kcnj1 (potassium inwardly-rectifying channel, subfamily J, member 1): (TS23, RNA in situ) PMID:21386911; (TS23, RNA in situ)
- Khsrp (KH-type splicing regulatory protein): (TS23, RNA in situ)
- Lama1 (laminin, alpha 1): (TS23, RNA in situ)
- Lhx1 (LIM homeobox protein 1): (TS23, RNA in situ)
- Ltbp1 (latent transforming growth factor beta binding protein 1): (TS23, RNA in situ)
- Ly6a (lymphocyte antigen 6 family member A): (TS23, RNA in situ)
- Me3 (malic enzyme 3, NADP(+)-dependent, mitochondrial): (TS23, RNA in situ)
- Meis1 (Meis homeobox 1): (TS23, RNA in situ)
- Mxi1 (MAX interactor 1, dimerization protein): (TS23, RNA in situ)
- Myo15b (myosin XVB): (TS23, RNA in situ) PMID:21491542; (TS23, RNA in situ)
- Napsa (napsin A aspartic peptidase): (TS23, RNA in situ); (TS23, RNA in situ) PMID:21386911
- Niban1 (niban apoptosis regulator 1): (TS23, RNA in situ)
- Nid2 (nidogen 2): (TS23, RNA in situ)
- Npnt (nephronectin): (TS23, RNA in situ)
- Nr1h4 (nuclear receptor subfamily 1, group H, member 4): (TS23, RNA in situ)
- Papss2 (3'-phosphoadenosine 5'-phosphosulfate synthase 2): (TS23, RNA in situ)
- Pax8 (paired box 8): (TS23, RNA in situ)
- Pipox (pipecolic acid oxidase): (TS23, RNA in situ)
- Pou3f3 (POU domain, class 3, transcription factor 3): (TS23, RNA in situ)
- Pter (phosphotriesterase related): (TS23, RNA in situ)
- Ptger3 (prostaglandin E receptor 3 (subtype EP3)): (TS23, RNA in situ) PMID:33197428
- Ptn (pleiotrophin): (TS23, RNA in situ)
- Rgs11 (regulator of G-protein signaling 11): (TS23, RNA in situ)
- S1pr3 (sphingosine-1-phosphate receptor 3): (TS23, RNA in situ)
- Sall1 (spalt like transcription factor 1): (TS23, RNA in situ)
- Sema5a (sema domain, seven thrombospondin repeats (type 1 and type 1-like), transmembrane domain (TM) and short cytoplasmic domain, (semaphorin) 5A): (TS23, RNA in situ)
- Serpina10 (serine (or cysteine) peptidase inhibitor, clade A (alpha-1 antiproteinase, antitrypsin), member 10): (TS23, RNA in situ) PMID:21386911; (TS23, RNA in situ)
- Sfrp1 (secreted frizzled-related protein 1): (TS23, RNA in situ) PMID:9739103
- Sigirr (single immunoglobulin and toll-interleukin 1 receptor (TIR) domain): (TS23, RNA in situ); (TS23, RNA in situ) PMID:21386911
- Slc12a1 (solute carrier family 12, member 1): (TS23, immunohistochemistry) PMID:39639083; (TS23, RNA in situ); 3 more
- Slc23a1 (solute carrier family 23 (nucleobase transporters), member 1): (TS23, RNA in situ) PMID:21386911; (TS23, RNA in situ)
- Slc32a1 (solute carrier family 32 (GABA vesicular transporter), member 1): (TS23, RNA in situ)
- Slc52a3 (solute carrier protein family 52, member 3): (TS23, RNA in situ) PMID:21386911
- Slc6a13 (solute carrier family 6 (neurotransmitter transporter, GABA), member 13): (TS23, RNA in situ)
- Spint2 (serine protease inhibitor, Kunitz type 2): (TS23, RNA in situ) PMID:17452023
- Spp1 (secreted phosphoprotein 1): (TS23, immunohistochemistry); (TS23, RNA in situ)
- Stard4 (StAR related lipid transfer domain containing 4): (TS23, RNA in situ)
- Sult1d1 (sulfotransferase family 1D, member 1): (TS23, RNA in situ)
- Susd2 (sushi domain containing 2): (TS23, RNA in situ)
- Susd3 (sushi domain containing 3): (TS23, RNA in situ)
- Syisl (Synpo2 intron sense-overlapping lncRNA): (TS23, RNA in situ)
- Tes (testin LIM domain protein): (TS23, RNA in situ)
- Tfap2b (transcription factor AP-2 beta): (TS23, RNA in situ)
- Tgfb2 (transforming growth factor, beta 2): (TS23, RNA in situ)
- Tmem72 (transmembrane protein 72): (TS23, RNA in situ) PMID:21386911; (TS23, RNA in situ)
- Ttc36 (tetratricopeptide repeat domain 36): (TS23, RNA in situ)
- Ttr (transthyretin): (TS23, RNA in situ) PMID:21386911; (TS23, RNA in situ)
- Umod (uromodulin): (TS23, immunohistochemistry); (TS23, RNA in situ); 4 more
- Unc5cl (unc-5 family C-terminal like): (TS23, RNA in situ); (TS23, RNA in situ) PMID:21491542
- Wfdc2 (WAP four-disulfide core domain 2): (TS23, RNA in situ)
- Wnt11 (WNT family member 11): (TS23, RNA in situ) PMID:21963425
- Wnt7b (WNT family member 7B): (TS23, RNA in situ); (TS23, RNA in situ) PMID:17452023
- Ywhaq (tyrosine 3-monooxygenase/tryptophan 5-monooxygenase activation protein theta): (TS23, RNA in situ)

Further genes annotated to more specific terms (12):
Sim1, Fut4, Atp1b1, Lama2, Fhod3, Cdhr1, Tff3, Gpx3, Rmp64, Emilin1, Insrr, Lamb1
